# extracellular organelle

Organism: Homo sapiens
Source: Harmonizome dataset GO Cellular Component Annotations 2015
Set type: cellular component

Organized structure of distinctive morphology and function, occurring outside the cell. Includes, for example, extracellular membrane vesicles (EMVs) and the cellulosomes of anaerobic bacteria and fungi. (Gene Ontology, GO_0043230)

Genes (2629):
A1BG, A2M, A4GALT, AARS1, AASDHPPT, ABAT, ABCB1, ABCB11, ABCB4, ABCB6, ABCC1, ABCC11, ABHD14A, ABHD14B, ABHD6, ABHD8, ABI1, ACAA2, ACACA, ACADM, ACADSB, ACAT1, ACAT2, ACE, ACE2,
ACLY, ACMSD, ACO1, ACOT11, ACOT13, ACOT2, ACOT7, ACP1, ACP2, ACP3, ACP5, ACSL4, ACSM1, ACTA1, ACTA2, ACTB, ACTBL2, ACTC1, ACTG1, ACTG2, ACTN1, ACTN2, ACTN3, ACTN4, ACTR1A,
ACTR1B, ACTR2, ACTR3, ACTR3B, ACTR3C, ACVR1B, ACY1, ACY3, ACYP1, ADAM10, ADAM15, ADAM9, ADAMTS3, ADCY1, ADGRE5, ADGRG1, ADGRG2, ADGRV1, ADH5, ADH6, ADIPOQ, ADIRF, ADSS2, AEBP1, AFM,
AGA, AGAP2, AGMAT, AGRN, AGRP, AGT, AHCTF1, AHCY, AHCYL1, AHNAK, AHSA1, AHSG, AIF1L, AK1, AK2, AKR1A1, AKR1B1, AKR1B10, AKR1C1, AKR1C3, AKR1C4, AKR1D1, AKR1E2, AKR7A2, AKR7A3,
ALAD, ALB, ALCAM, ALDH16A1, ALDH1A1, ALDH1A3, ALDH1L1, ALDH1L2, ALDH2, ALDH3A2, ALDH3B1, ALDH6A1, ALDH7A1, ALDH8A1, ALDH9A1, ALDOA, ALDOB, ALDOC, ALK, ALOX12, ALOX15B, ALPL, ALYREF, AMBP, AMN,
AMY2A, AMY2B, ANG, ANGPT1, ANGPTL1, ANGPTL2, ANGPTL6, ANKFY1, ANO1, ANO6, ANP32B, ANPEP, ANTXR1, ANXA1, ANXA11, ANXA13, ANXA2, ANXA3, ANXA4, ANXA5, ANXA6, ANXA7, ANXA8L1, ANXA9, AOC1,
AOX1, AP1M1, AP1S1, AP2M1, AP4M1, APAF1, APCS, APEH, APLP2, APMAP, APOA1, APOA2, APOB, APOC1, APOC2, APOC3, APOD, APOE, APOH, APOM, APP, APPL1, APPL2, APRT, AQP1,
AQP2, AQP5, ARF1, ARF3, ARF4, ARF5, ARF6, ARG1, ARHGAP1, ARHGAP23, ARHGDIA, ARHGDIB, ARHGEF12, ARHGEF18, ARL1, ARL15, ARL2, ARL3, ARL6, ARL6IP5, ARL8A, ARL8B, ARMC3, ARMC9, ARPC1A,
ARPC1B, ARPC2, ARPC3, ARPC5, ARPC5L, ARRDC1, ARSA, ARSB, ARSD, ARSF, ARSL, ART3, ASAH1, ASH1L, ASL, ASPA, ASS1, ASXL1, ATAD2, ATIC, ATP1A1, ATP1B1, ATP1B3, ATP2B1, ATP2B2,
ATP5F1A, ATP5F1B, ATP5F1C, ATP5MF, ATP5MG, ATP5MK, ATP5PB, ATP5PD, ATP5PO, ATP6AP1, ATP6AP2, ATP6V0A1, ATP6V0A4, ATP6V0C, ATP6V0D1, ATP6V0D2, ATP6V1A, ATP6V1B1, ATP6V1B2, ATP6V1C1, ATP6V1C2, ATP6V1D, ATP6V1E1, ATP6V1F, ATP6V1G1,
ATP6V1H, ATP8A1, ATRN, AUP1, AXL, AZGP1, AZU1, B2M, B3GAT3, B3GNT1, B3GNT2, B3GNT8, B4GALT1, B4GALT3, B4GALT5, BAIAP2, BAIAP2L1, BANF1, BASP1, BAX, BBOX1, BCAM, BCAS1, BCL2L2, BCR,
BDH2, BEND7, BEX5, BGN, BHMT, BHMT2, BID, BKGD, BLMH, BLOC1S1, BLVRA, BLVRB, BMP3, BPGM, BPHL, BPI, BPIFA2, BPIFB1, BPIFB2, BPNT1, BPTF, BRK1, BROX, BSG, BST1,
BST2, BTD, BTG2, BTN2A1, BTN2A2, C11orf52, C16orf89, C19orf18, C1GALT1C1, C1orf116, C1QA, C1QB, C1QC, C1QTNF3, C1QTNF5, C1QTNF9B, C1R, C1RL, C1S, C2, C3, C5, C5orf46, C6, C6orf120,
C6orf58, C7, C8A, C8B, C8G, C9, CA1, CA2, CA4, CA6, CAB39, CAB39L, CACNA2D1, CACTIN, CACYBP, CAD, CADM1, CADM4, CALB1, CALHM5, CALML3, CALML5, CALR, CAMK4, CAMP,
CAND1, CANT1, CANX, CAP1, CAPG, CAPN1, CAPN2, CAPN5, CAPN7, CAPNS1, CAPS, CAPZA1, CAPZA2, CAPZB, CARD11, CARHSP1, CARMIL1, CASP14, CAT, CBLC, CBR1, CC2D1A, CCDC25, CCDC30, CCL28,
CCN5, CCNY, CCT2, CCT3, CCT4, CCT5, CCT6A, CCT7, CCT8, CD101, CD14, CD177, CD19, CD209, CD22, CD248, CD27, CD274, CD276, CD2AP, CD300A, CD300E, CD300LG, CD320, CD33,
CD37, CD38, CD40, CD44, CD46, CD47, CD48, CD53, CD55, CD58, CD59, CD5L, CD63, CD7, CD70, CD74, CD79B, CD81, CD82, CD84, CD86, CD9, CDC37, CDC42, CDC42BPA,
CDC42BPB, CDC42SE2, CDH1, CDH11, CDH13, CDH15, CDH16, CDH2, CDH6, CDHR2, CDHR5, CDK1, CDK5RAP2, CDKL1, CDSN, CEACAM1, CEACAM5, CEACAM8, CEMIP2, CEP250, CES3, CETP, CFAP20, CFAP70, CFB,
CFD, CFH, CFHR1, CFHR3, CFI, CFL1, CFL2, CFTR, CHCHD3, CHD2, CHI3L1, CHID1, CHL1, CHMP1A, CHMP1B, CHMP2A, CHMP2B, CHMP4A, CHMP4B, CHMP4C, CHMP5, CHMP6, CHP1, CHST14, CIB1,
CILP, CILP2, CISD1, CKAP4, CKB, CLASP1, CLCA4, CLCF1, CLDN11, CLDN2, CLDN3, CLDN5, CLEC14A, CLEC3B, CLIC1, CLIC3, CLIC4, CLIC5, CLIC6, CLMP, CLN5, CLPS, CLRN3, CLSTN1, CLSTN3,
CLTC, CLTCL1, CLTRN, CLU, CMBL, CMPK1, CMTM6, CNDP2, CNFN, CNKSR2, CNN2, CNP, CNTLN, CNTN1, COASY, COBLL1, COCH, COL12A1, COL14A1, COL15A1, COL18A1, COL1A2, COL4A2, COL5A1, COL5A3,
COL6A1, COL6A2, COL6A3, COL8A1, COLEC12, COMMD1, COMMD7, COMP, COMT, COPA, COPS4, COPS6, COPS8, CORO1A, CORO1B, COTL1, COX4I1, COX5A, COX5B, COX7A2, COXFA4, CP, CPB2, CPD, CPE,
CPM, CPN2, CPNE1, CPNE2, CPNE3, CPNE4, CPNE5, CPNE6, CPNE7, CPNE8, CPNE9, CPPED1, CPQ, CPVL, CPZ, CR1, CR2, CRABP2, CRB2, CRB3, CREB5, CREG1, CRIM1, CRISP3, CRISPLD1,
CRISPLD2, CRK, CRKL, CRNN, CROCC, CRP, CRTAC1, CRTC2, CRYAB, CRYL1, CRYM, CRYZ, CS, CSE1L, CSF1, CSK, CSNK2B, CSPG4, CSRP1, CST3, CST4, CST5, CST6, CSTA, CSTB,
CTBS, CTDSP1, CTDSPL, CTH, CTNNB1, CTNND1, CTNS, CTSA, CTSB, CTSC, CTSD, CTSE, CTSF, CTSG, CTSH, CTSL, CTSV, CTSZ, CTTN, CUBN, CUL3, CUL4B, CUTA, CUX2, CXCL12,
CXCR4, CYB5A, CYB5R1, CYB5R3, CYBRD1, CYFIP1, CYFIP2, CYP2J2, CYP4A11, CYRIB, CYS1, CYSRT1, CYSTM1, CZIB, DAAM2, DAB2, DAB2IP, DAD1, DAG1, DARS1, DBI, DBNL, DCD, DCTD, DCTN2,
DCXR, DDAH1, DDAH2, DDB1, DDC, DDR1, DDR2, DDT, DDTL, DDX11, DDX19B, DDX23, DDX3X, DDX5, DECR1, DEFA3, DEFB1, DERA, DES, DHRS2, DHRS4, DHX36, DIP2B, DLG1, DLK2,
DLST, DMBT1, DMKN, DNAJA1, DNAJA2, DNAJB1, DNAJB3P, DNAJB4, DNAJB9, DNAJC11, DNAJC13, DNAJC14, DNAJC3, DNAJC5, DNAJC7, DNASE1, DNASE1L1, DNASE2, DNHD1, DNM1, DNM2, DNM3, DNPH1, DOCK10, DOCK2,
DOP1B, DPEP1, DPP3, DPP4, DPP6, DPP7, DPT, DPYS, DPYSL2, DRC9, DSC1, DSC2, DSG1, DSG2, DSG3, DSP, DST, DSTN, DUOX2, DUSP23, DUSP26, DUSP3, DUT, DYNC1H1, DYNC2H1,
DYNC2I1, DYNLL1, DYNLRB2, DYSF, ECE1, ECH1, ECHDC1, ECHS1, ECI1, ECM1, EDF1, EDIL3, EEA1, EEF1A1, EEF1AKMT1, EEF1E1, EEF1G, EEF2, EFEMP1, EFEMP2, EFHD1, EFNA1, EFNB1, EFR3A, EGF,
EHD1, EHD2, EHD4, EIF2S1, EIF2S3, EIF3B, EIF3E, EIF3H, EIF3I, EIF3K, EIF4A1, EIF4E, EIF5A, EIF6, ELANE, ELAPOR1, ELFN1, ELOB, EMILIN1, EML5, ENDOD1, ENO1, ENO2, ENO3, ENOPH1,
ENPEP, ENPP3, ENPP4, ENPP6, ENTPD1, ENTPD2, ENTPD5, ENTPD6, EPB41L2, EPCAM, EPDR1, EPHA10, EPHB1, EPHB4, EPHX2, EPN3, EPS8, EPS8L1, EPS8L2, EPX, ERAP1, ERLIN2, ERMN, ERP29, ERP44,
ERV3-1, ESAM, ESD, ETFA, ETFB, EVPL, EXOSC9, EXT2, EXTL2, EYS, EZR, F11, F11R, F12, F2, F3, F9, FABP1, FABP3, FABP4, FABP5, FAH, FAM151A, FAM162A, FAM168B,
FAM171A1, FAM209A, FAM20A, FAM20C, FAM234A, FAM3B, FAM3C, FAS, FASLG, FASN, FAT1, FAT2, FAT4, FBL, FBLN1, FBLN2, FBLN5, FBLN7, FBN1, FBP1, FBP2, FBXO2, FCER2, FCGBP, FCGR2A,
FCGR3A, FCGR3B, FCN2, FCRL4, FERMT3, FETUB, FGA, FGB, FGF9, FGG, FGL1, FGL2, FGR, FH, FHIT, FIBP, FIGNL1, FKBP1A, FKBP2, FKBP4, FKBP5, FLG2, FLNA, FLNB, FLOT1,
FLOT2, FLRT2, FMNL1, FN1, FNBP1L, FNDC11, FOLH1, FOLH1B, FOLR1, FREM2, FRK, FRMPD1, FSCN1, FSHB, FSTL1, FTCD, FTH1, FTL, FUCA1, FUCA2, FURIN, FUT2, FUT3, FUT6, FUT8,
FUZ, FXR2, FXYD2, FXYD3, FZD4, G6PD, GAA, GABRB2, GAL3ST4, GALC, GALE, GALK1, GALM, GALNS, GALNT16, GALNT2, GALNT3, GALNT7, GAMT, GANAB, GAPDH, GAREM2, GARS1, GART, GAS6,
GATD1, GATM, GBA1, GBE1, GBP6, GC, GCA, GCNT3, GDA, GDF15, GDF2, GDI2, GDPD3, GEMIN4, GEN1, GET3, GFPT1, GFRA1, GFRA4, GFUS, GGACT, GGCT, GGH, GGT1, GGT6,
GGTLC2, GHITM, GINM1, GIPC1, GIPC2, GJA1, GK, GK2, GLA, GLB1, GLG1, GLIPR2, GLO1, GLOD4, GLRX, GLRX3, GLTP, GLUL, GLYAT, GM2A, GMDS, GMPPA, GMPPB, GNA11, GNA13,
GNA14, GNAI1, GNAI2, GNAI3, GNAL, GNAQ, GNAS, GNAZ, GNB1, GNB2, GNB3, GNB4, GNG10, GNG12, GNG2, GNG4, GNG5, GNG7, GNPDA1, GNPTG, GNS, GOLGA4, GOLGA7, GOLM1, GOT1,
GOT2, GP1BA, GP2, GP5, GP6, GPA33, GPC1, GPC3, GPC4, GPD1, GPD1L, GPI, GPLD1, GPM6A, GPR155, GPR180, GPRASP3, GPRC5A, GPRC5B, GPRC5C, GPT, GPX1, GPX2, GPX3, GPX4,
GRB2, GREB1, GRHPR, GRID1, GRM5, GRN, GSN, GSR, GSS, GSTA1, GSTA2, GSTA3, GSTA5, GSTCD, GSTK1, GSTM2, GSTM3, GSTO1, GSTO2, GSTP1, GSTT1, GUCA2A, GUCA2B, GUSB, GYG1,
GYPA, H1-4, H1-5, H1-8, H2AC1, H2AC12, H2AC14, H2AC20, H2AC21, H2AC25, H2AC6, H2AC7, H2AJ, H2AX, H2AZ1, H2AZ2, H2BC13, H2BC14, H2BC15, H2BC18, H2BC21, H2BC5, H2BC9, H3-4, HAAO,
HADHB, HAGH, HAO2, HAVCR2, HBB, HBM, HBS1L, HBZ, HDAC11, HDDC2, HDHD2, HEATR5B, HEBP1, HEBP2, HEXA, HEXB, HGD, HGS, HIBCH, HID1, HIKESHI, HINT1, HINT3, HIRA, HLA-DRA,
HLA-DRB1, HLA-DRB5, HLA-E, HMCN1, HNMT, HNRNPA1, HNRNPC, HNRNPD, HNRNPDL, HNRNPK, HNRNPL, HNRNPM, HOGA1, HP, HPCAL1, HPD, HPGD, HPN, HPR, HPRT1, HPX, HRG, HRNR, HS6ST2, HSP90AA1,
HSP90AB1, HSP90B1, HSPA12A, HSPA13, HSPA2, HSPA4, HSPA5, HSPA6, HSPA8, HSPA9, HSPB1, HSPD1, HSPE1, HSPG2, HSPH1, HTRA1, HUWE1, HYAL1, HYOU1, IAH1, IARS1, ICAM1, ICAM2, ICAM3, IDH1,
IDH2, IDUA, IFITM3, IFT20, IFT25, IGF2, IGF2R, IGFALS, IGFBP2, IGFBP3, IGFBP6, IGFBP7, IGLL1, IGLL5, IGSF11, IGSF8, IL10RB, IL18, IL18BP, IL1RN, IL6ST, IMPA1, IMPDH2, INHBC, INKA1,
INPP5A, INSR, IQCB1, IQGAP1, IQGAP2, IRF6, ISLR, ISOC1, IST1, ITCH, ITFG1, ITGA1, ITGA2B, ITGA3, ITGA4, ITGAL, ITGAM, ITGAV, ITGB1, ITGB1BP1, ITGB2, ITGB3, ITGB4, ITGB5, ITGB6,
ITGB7, ITGB8, ITIH1, ITIH2, ITIH3, ITIH4, ITLN1, ITM2B, ITM2C, ITSN2, IVL, JADE2, JCHAIN, JMJD8, JUP, KALRN, KCNG2, KCNMA1, KCTD12, KDELR2, KHK, KIAA0319L, KIF12, KIF27, KIF3A,
KIF3B, KIFAP3, KIFC3, KIRREL1, KL, KLK1, KLK11, KLK12, KLK13, KLK14, KLK2, KLK3, KLKB1, KMO, KNG1, KNL1, KPLCE, KPNA4, KPNB1, KPRP, KRT1, KRT10, KRT12, KRT13, KRT14,
KRT15, KRT16, KRT17, KRT18, KRT19, KRT2, KRT24, KRT25, KRT26, KRT27, KRT28, KRT3, KRT31, KRT32, KRT33B, KRT35, KRT36, KRT37, KRT38, KRT5, KRT6A, KRT6B, KRT6C, KRT7, KRT71,
KRT72, KRT73, KRT74, KRT75, KRT76, KRT77, KRT78, KRT79, KRT8, KRT84, KRT86, KRT9, LAD1, LAIR1, LAMA2, LAMA3, LAMA4, LAMA5, LAMB1, LAMB2, LAMC1, LAMP1, LAMP2, LAMTOR1, LAMTOR2,
LAMTOR3, LANCL1, LAP3, LASP1, LAT2, LBP, LCAT, LCK, LCN1, LCN2, LCP1, LDHA, LDHAL6A, LDHB, LDHC, LGALS1, LGALS3, LGALS3BP, LGALS8, LGALS9, LGMN, LHB, LIFR, LILRA5, LILRB4,
LIN7A, LIN7C, LIPA, LMAN1, LMAN2, LOC81691, LOXL4, LPL, LPO, LRG1, LRP2, LRRC15, LRRC26, LRRC57, LRRK2, LRRN4, LSM6, LSP1, LSR, LTA4H, LTBP2, LTBP3, LTBP4, LTF, LUM,
LUZP1, LXN, LYN, LYNX1, LYPD2, LYPLA1, LYPLA2, LYPLAL1, LYVE1, LYZ, MACROH2A1, MACROH2A2, MAGEF1, MAL2, MAN1A1, MAN1A2, MAN1C1, MAN2A1, MAN2B1, MAN2B2, MAOB, MAP2K1, MAP4, MAPK1, MAPK14,
MAPK3, MAPKAPK2, MARCKS, MARCKSL1, MARK3, MARS1, MASP2, MAT2B, MB, MBD5, MBLAC2, MCF2, MDH1, MDH2, MDP1, MEGF8, MELTF, MEP1A, MESP2, MEST, METRNL, MFAP4, MFGE8, MGAM, MGAT1,
MGAT4A, MGAT5, MGP, MGRN1, MGST3, MID2, MIEN1, MIF, MINDY1, MINK1, MINPP1, MIOX, MITD1, MLLT3, MLPH, MME, MMP24, MMP7, MMP9, MMRN2, MNDA, MNMIP1, MOB1A, MOB1B, MOGS,
MON2, MPDU1, MPHOSPH8, MPI, MPO, MPST, MRAS, MRGPRF, MS4A1, MSN, MSRA, MST1, MT-ATP6, MT-CO2, MTAP, MTARC2, MTCH2, MTCL2, MTHFD1, MTM1, MTMR11, MTMR2, MTNAP1, MTPN, MUC1,
MUC13, MUC16, MUC21, MUC4, MUC5B, MUC7, MVB12A, MVB12B, MVK, MVP, MXRA5, MXRA8, MYADM, MYDGF, MYH10, MYH11, MYH13, MYH14, MYH3, MYH9, MYL12A, MYL12B, MYL6, MYL6B, MYLK,
MYLK4, MYO15A, MYO1B, MYO1C, MYO1D, MYO1E, MYO1G, MYO5A, MYO5B, MYO5C, MYO6, MYO7B, MYOC, MYOF, N4BP2L2, NAA16, NAA50, NAAA, NAGA, NAGK, NAGLU, NAIP, NAMPT, NANS, NAPA,
NAPB, NAPEPLD, NAPG, NAPRT, NAPSA, NARS1, NAT8, NAXE, NBR1, NCALD, NCAM1, NCCRP1, NCKAP1, NCKAP1L, NCOA3, NCS1, NCSTN, NDRG1, NDRG2, NDRG3, NDUFA13, NDUFB1, NDUFB10, NDUFB3, NDUFB4,
NDUFB9, NEB, NEBL, NECTIN2, NECTIN4, NEDD4, NEDD4L, NEDD8, NEGR1, NEU1, NFASC, NHERF1, NHERF2, NHLRC3, NIBAN1, NIBAN2, NID1, NID2, NIPBL, NIT1, NIT2, NKX6-1, NLRP4, NME1, NME3,
NOX3, NPAP1, NPC1, NPC2, NPEPPS, NPHS1, NPHS2, NPNT, NPR3, NQO1, NQO2, NR2C2AP, NRAS, NRF1, NSF, NT5C, NT5E, NTPCR, NUBP1, NUCB1, NUCB2, NUCLEOLIN, NUDCD2, NUDT1, NUDT14,
NUDT3, NUDT5, NUDT9, NUMA1, NUTF2, NXPE4, OAF, OCRL, OGFOD3, OGN, OLA1, OLFM4, OLR1, OMD, OPCML, OR11L1, ORM1, ORM2, OSBPL1A, OSCAR, OSTF1, OTUB1, OXSR1, P2RX4, P3H1,
P4HB, PA2G4, PABPC1, PABPC1L, PABPC3, PACSIN2, PACSIN3, PADI1, PADI2, PAFAH1B1, PAFAH1B2, PAFAH1B3, PAH, PAICS, PALS1, PALS2, PAM, PAPPA2, PARD6B, PARK7, PARP4, PATJ, PAXX, PBLD, PCBD1,
PCBP1, PCBP2, PCBP3, PCDH11X, PCDH12, PCDH15, PCDHGB5, PCDHGC3, PCDHGC5, PCK1, PCK2, PCLO, PCMT1, PCNA, PCOLCE, PCOLCE2, PCSK1N, PCYOX1, PDCD10, PDCD1LG2, PDCD2, PDCD5, PDCD6, PDCD6IP, PDE8A,
PDGFC, PDGFD, PDGFRB, PDHB, PDIA3, PDIA6, PDLIM2, PDXK, PDXP, PDZK1, PDZK1IP1, PEBP1, PEBP4, PECAM1, PEF1, PEPD, PEX1, PEX11B, PFAS, PFDN2, PFKL, PFKM, PFKP, PFN1, PFN2,
PGA4, PGA5, PGAM1, PGAM2, PGAM4, PGAP6, PGC, PGD, PGK1, PGK2, PGLS, PGLYRP1, PGLYRP2, PGM1, PGM2, PGRMC1, PHB1, PHB2, PHGDH, PHIP, PHLDA3, PHPT1, PI15, PI16, PI3,
PI4KA, PIGR, PIK3C2A, PIK3IP1, PILRA, PIN4, PIP, PIP4K2C, PITPNA, PITPNB, PKD1, PKD1L3, PKD2, PKHD1, PKLR, PKM, PKP1, PLA1A, PLA2G15, PLA2G2A, PLA2R1, PLAA, PLAT, PLAU, PLAUR,
PLBD2, PLCB1, PLCD1, PLCG2, PLD3, PLEC, PLEKHA1, PLEKHA7, PLG, PLLP, PLOD1, PLOD2, PLOD3, PLP2, PLPBP, PLPP1, PLPP3, PLS1, PLSCR1, PLSCR4, PLVAP, PLXDC2, PLXNA1, PLXNB2, PM20D1,
PM20D2, PMM2, PMP2, PMVK, PNP, PNPO, PODXL, POFUT4, POGLUT1, POLG, POLG2, PON1, PON3, POTEE, POTEF, POTEI, POTEJ, PPA1, PPA2, PPCS, PPFIA2, PPIA, PPIAL4A, PPIB, PPIC,
PPIL1, PPL, PPM1L, PPP1CA, PPP1CB, PPP1R7, PPP2CA, PPP2CB, PPP2R1A, PPP2R1B, PPP3CC, PPT1, PPT2, PRADC1, PRCP, PRDX1, PRDX2, PRDX3, PRDX4, PRDX5, PRDX6, PRELP, PRG2, PRKACA, PRKACB,
PRKAG1, PRKAR2A, PRKAR2B, PRKCA, PRKCB, PRKCD, PRKCH, PRKCI, PRKCZ, PRKRIP1, PRNP, PROCR, PROM1, PROM2, PROS1, PROZ, PRPH, PRPS2, PRR27, PRRC2A, PRSS1, PRSS3, PRSS8, PRTN3, PRXL2A,
PRXL2B, PSAP, PSAT1, PSG4, PSMA1, PSMA2, PSMA3, PSMA4, PSMA5, PSMA6, PSMA7, PSMA8, PSMB1, PSMB2, PSMB3, PSMB4, PSMB5, PSMB6, PSMB7, PSMB8, PSMB9, PSMC5, PSMC6, PSMD1, PSMD11,
PSMD12, PSMD13, PSMD14, PSMD2, PSMD3, PSMD6, PSMD7, PSMD8, PSME1, PSME2, PTBP1, PTER, PTGDS, PTGES3, PTGR1, PTGR2, PTGS1, PTH1R, PTMA, PTP4A1, PTP4A2, PTPA, PTPN13, PTPN23, PTPN6,
PTPRA, PTPRC, PTPRD, PTPRF, PTPRG, PTPRJ, PTPRO, PTPRS, PTRHD1, PTTG1IP, PUDP, PVALB, PVR, PWWP3B, PXDN, PYGB, PYGL, PYGM, QDPR, QPCT, QPRT, QSOX1, RAB10, RAB11A, RAB11B,
RAB13, RAB14, RAB15, RAB17, RAB18, RAB19, RAB1A, RAB1B, RAB21, RAB22A, RAB23, RAB25, RAB27A, RAB27B, RAB29, RAB2A, RAB2B, RAB33B, RAB34, RAB35, RAB3B, RAB3D, RAB3GAP1, RAB43, RAB4A,
RAB5A, RAB5B, RAB5C, RAB6A, RAB7A, RAB8A, RAB8B, RAB9A, RAC1, RAC2, RAC3, RACGAP1, RACK1, RALA, RALB, RAN, RAP1A, RAP1B, RAP1GDS1, RAP2A, RAP2B, RAP2C, RAPGEF3, RARRES1, RARRES2,
RARS1, RASAL3, RASSF9, RBBP9, RBKS, RBL2, RBMX, RBP4, RBP5, RBSN, RDX, REEP2, REEP5, REG1A, REG1B, RELT, RENBP, RETN, RFC1, RFNG, RFTN1, RGMA, RHCG, RHEB, RHOA,
RHOB, RHOBTB3, RHOC, RHOF, RHOG, RHOJ, RHOQ, RHOT2, RIDA, RILPL2, RIMS2, RIPOR1, RNASE1, RNASE2, RNASE3, RNASE4, RNASE6, RNASE7, RNASET2, RND3, RNF11, RNF149, RNH1, RNPEP, ROBO2,
ROBO4, RP2, RPE, RPL10A, RPL11, RPL12, RPL14, RPL15, RPL22, RPL23, RPL23A, RPL24, RPL26, RPL26L1, RPL27, RPL28, RPL3, RPL30, RPL31, RPL34, RPL35A, RPL37A, RPL4, RPL5, RPL7,
RPL7A, RPLP0, RPLP1, RPLP2, RPS10, RPS11, RPS13, RPS14, RPS15A, RPS16, RPS17, RPS18, RPS19, RPS2, RPS20, RPS25, RPS27A, RPS28, RPS29, RPS3, RPS3A, RPS4X, RPS5, RPS7, RPS8,
RPS9, RPSA, RRAS, RRAS2, RREB1, RRM1, RRM2B, RSU1, RTN3, RTN4, RTN4R, RTN4RL1, RTN4RL2, RUSC2, RUVBL1, RUVBL2, RYR1, RYR2, S100A10, S100A11, S100A13, S100A14, S100A16, S100A4, S100A6,
S100A7, S100A8, S100A9, S100P, SAA1, SAA2, SAA4, SAFB2, SAMM50, SAR1A, SARS1, SAT2, SBSN, SCAMP2, SCAMP3, SCARB1, SCARB2, SCEL, SCGB1A1, SCGB3A1, SCIN, SCLT1, SCN10A, SCN11A, SCNN1A,
SCNN1B, SCNN1G, SCP2, SCPEP1, SCRIB, SCRN2, SDC1, SDC4, SDCBP, SDCBP2, SDF4, SDHB, SDK1, SDSL, SEC11A, SEC13, SEC14L2, SEC14L3, SECTM1, SELENBP1, SELENOF, SELENOP, SEMA3B, SEMA3C, SEMA3G,
SEMA5A, SEMG1, SEMG2, SEPTIN11, SEPTIN2, SEPTIN7, SERBP1, SERINC1, SERINC2, SERINC5, SERPINA1, SERPINA10, SERPINA3, SERPINA4, SERPINA5, SERPINA6, SERPINA7, SERPINB1, SERPINB12, SERPINB13, SERPINB3, SERPINB4, SERPINB5, SERPINB6, SERPINB8,
SERPINB9, SERPINC1, SERPIND1, SERPINE1, SERPINF1, SERPINF2, SERPING1, SERPINH1, SERPINI1, SERPINI2, SFN, SFRP1, SFT2D2, SGSH, SH3BGRL, SH3BGRL2, SH3BGRL3, SH3BP4, SH3GL2, SH3GL3, SH3GLB1, SHBG, SHISA5, SHMT1, SHMT2,
SHROOM2, SI, SIAE, SIRPA, SIRPB1, SIT1, SKP1, SLAMF1, SLAMF6, SLC12A1, SLC12A2, SLC12A3, SLC12A9, SLC13A2, SLC13A3, SLC15A2, SLC16A1, SLC1A1, SLC1A4, SLC1A5, SLC20A2, SLC22A11, SLC22A12, SLC22A13, SLC22A2,
SLC22A5, SLC22A6, SLC22A8, SLC23A1, SLC25A1, SLC25A25, SLC25A3, SLC25A5, SLC26A11, SLC26A2, SLC26A4, SLC26A9, SLC27A2, SLC2A1, SLC2A3, SLC2A4, SLC2A5, SLC30A7, SLC35F6, SLC36A2, SLC37A2, SLC38A1, SLC39A4, SLC39A5, SLC3A1,
SLC3A2, SLC44A1, SLC44A2, SLC44A4, SLC46A3, SLC4A1, SLC4A4, SLC5A1, SLC5A10, SLC5A12, SLC5A2, SLC5A5, SLC5A8, SLC5A9, SLC6A13, SLC6A14, SLC6A19, SLC7A5, SLC7A8, SLC9A1, SLC9A3, SLCO4C1, SLIT2, SLK, SLPI,
SLURP1, SMC2, SMIM1, SMIM24, SMO, SMPD1, SMPDL3A, SMPDL3B, SMR3B, SMS, SMURF1, SNAP23, SNCG, SND1, SNED1, SNF8, SNRPB, SNRPD2, SNRPD3, SNRPE, SNTB2, SNUPN, SNX12, SNX18, SNX2,
SNX29, SNX3, SNX9, SOD1, SOD2, SOD3, SORD, SORL1, SPAG9, SPARCL1, SPAST, SPATA31H1, SPEN, SPG11, SPHKAP, SPINK1, SPINK5, SPINT1, SPON2, SPP1, SPP2, SPPL2A, SPR, SPRR1B, SPRR3,
SPTAN1, SPTBN1, SPTBN4, SPTBN5, SQSTM1, SRC, SRI, SRP14, SRP9, SRPRA, SRSF1, SRSF2, SRSF7, SSBP1, SSC4D, SSR4, ST13, ST14, ST3GAL1, ST3GAL4, ST3GAL6, ST6GAL1, STAMBP, STAU1, STEAP4,
STK10, STK11, STK24, STK25, STK26, STMN1, STOM, STRIP1, STUB1, STX12, STX2, STX3, STX4, STX7, STXBP1, STXBP2, STXBP3, STXBP4, SUB1, SUCLA2, SUCLG1, SUCNR1, SULT1C2, SULT2B1, SUMO3,
SUSD2, SVIP, SYAP1, SYNE2, SYNGR2, SYPL1, SYT7, SYTL1, SZT2, TAB3, TAC3, TACSTD2, TAF1B, TAF6L, TAGLN2, TALDO1, TAOK1, TARS1, TAX1BP1, TAX1BP3, TBC1D10A, TBC1D15, TBC1D21, TBC1D4, TBCA,
TCN2, TCP1, TCTN3, TECTA, TEKT3, TEKTL1, TEX14, TEX264, TF, TFF2, TFF3, TFG, TFRC, TGFBI, TGFBR3, TGM1, TGM2, TGM3, TGM4, THBS1, THBS4, THRAP3, THRB, THSD4, THSD7A,
THY1, TIAL1, TIAM2, TIMP1, TIMP2, TIMP3, TINAGL1, TKFC, TKT, TLN1, TM7SF3, TM9SF2, TMBIM1, TMC4, TMC5, TMC6, TMC8, TMED10, TMED4, TMED9, TMEM106A, TMEM106B, TMEM109, TMEM132A, TMEM192,
TMEM205, TMEM256, TMEM33, TMEM38A, TMEM52B, TMEM59, TMEM63A, TMPRSS11B, TMPRSS11D, TMPRSS2, TMT1A, TNFAIP3, TNFRSF8, TNFSF10, TNFSF13, TNIK, TNPO1, TNXB, TOLLIP, TOM1, TOM1L1, TOM1L2, TOMM40, TOMM70, TOR1A,
TOR1B, TOR3A, TP53I3, TPI1, TPM3, TPM4, TPMT, TPP1, TPPP3, TPRG1L, TPST2, TPT1, TRABD2B, TRAP1, TREH, TRHDE, TRIM23, TRIM36, TRIP10, TRMT10A, TRMT112, TRPV6, TSG101, TSLIG1, TSPAN1,
TSPAN15, TSPAN3, TSPAN6, TSPAN8, TSPO, TST, TTC38, TTN, TTR, TTYH3, TUBA1A, TUBA1B, TUBA4A, TUBB, TUBB1, TUBB2A, TUBB3, TUBB4A, TUBB4B, TUBB6, TUBB8, TUBGCP6, TUFM, TUT4, TWF2,
TWSG1, TXN, TXNDC16, TXNDC17, TXNDC5, TXNDC8, TXNL1, TXNRD1, TYK2, UACA, UBA1, UBA52, UBAC1, UBASH3A, UBB, UBC, UBE2D2, UBE2D3, UBE2G1, UBE2K, UBE2L3, UBE2M, UBE2N, UBE2NL, UBE2V2,
UBL3, UBXN6, UCHL1, UCHL3, UEVLD, UFC1, UFM1, UFSP1, UGDH, UGGT1, UGP2, UGT1A6, UGT1A9, UGT2B7, UMOD, UPB1, UPK1A, UPK1B, UPK2, UPK3A, UPK3B, UQCR10, UQCRC2, URM1, USP14,
UTRN, UXS1, VAMP2, VAMP5, VAMP7, VAMP8, VASN, VASP, VAT1, VAV3, VCAM1, VCL, VCP, VDAC1, VDAC2, VDAC3, VIL1, VIM, VMO1, VNN1, VPS13C, VPS13D, VPS25, VPS26A, VPS28,
VPS29, VPS35, VPS36, VPS37B, VPS37C, VPS37D, VPS4A, VPS4B, VPS50, VSIG4, VTA1, VTN, VWA1, VWA2, VWF, WARS1, WAS, WASF2, WASF3, WASL, WDR1, WFDC2, WIZ, WNT5A, WNT5B,
WNT9A, WWP1, WWP2, XPC, XPNPEP1, XPNPEP2, XPNPEP3, XYLB, YBX1, YES1, YKT6, YWHAB, YWHAE, YWHAG, YWHAH, YWHAQ, YWHAZ, ZDHHC1, ZDHHC15, ZG16B, ZMPSTE24, ZNF114, ZNF420, ZNF445, ZNF486,
ZNF711, ZNF763, ZNHIT6, ZSCAN23

Link: http://amigo.geneontology.org/amigo/term/GO:0043230
